Organism: Homo sapiens
Source: Enrichr library Virus-Host PPI P-HIPSTer 2020
Set type: human proteins that interact, or are predicted to interact, with a virus or viral protein
Resource: http://phipster.org/

Genes (41):
APP ARHGEF4 ARRB2 ATM B2M BAG3 CD8A DUT ELAVL1 EP300 ERVK-9 ESR1 EZR FN1 GRB2 ITGA4 KIR3DS1 LILRB1 LILRB2 NPM1 RAD23B SFN SIRT1 SQSTM1 SRC
STAT1 STAT3 SUMO1 SUMO2 TP53 TRIM28 TTN UBC VCAM1 VCP YWHAB YWHAE YWHAG YWHAH YWHAQ YWHAZ

Gene set: Human adenovirus 56 Orf 1 protein (gene: E4)
